Phenotype: notochord (part 2 of 2)
Species: Danio rerio
Database: ZFIN single-gene phenotypes, by affected structure or process
Description: Rod-like principal supportive element of the embryo and larva, present in the midline just ventral to the neural tube, and differentiating during the segmentation period to form large vacuolated epithelial cells and a surrounding sheath of fibrous and elastic layers. Layering of the sheath may differ in structure, thickness and development among groups; in cypriniforms there are actually three very thin layers to the sheath. A functional, well developed notochord is present throughout life in certain basal fish groups but not in cypriniforms.
Identifier: ZFA:0000135
Synonyms: notocord
Parent terms: is a anatomical entity; is a portion of tissue
Child terms with annotated genes: notochord posterior region (11); notochord outer sheath cell (13); notochord inner cell (10)
Aspect: zebrafish anatomy

Genes whose perturbation gives this phenotype, continued:
- loxl3b: (kinked) WT + MO1-loxl3b ZDB-PUB-070625-5
- dnaaf1: (kinked) WT + MO3-dnaaf1 ZDB-PUB-100302-5; (increased width) WT + MO3-dnaaf1 ZDB-PUB-100302-5
- cep128: (spatial pattern) AB/TL + MO1-cep128 ZDB-PUB-180308-6; (increased thickness) AB/TL + MO1-cep128 ZDB-PUB-180308-6; (bent) AB/TL + MO1-cep128 ZDB-PUB-180308-6
- fas: (bent) AB + MO1-fas ZDB-PUB-140730-3
- rpl22l1 (ribosomal protein L22-like 1): (decreased length) WT + MO2-rpl22l1 ZDB-PUB-171204-53; (increased width) WT + MO2-rpl22l1 ZDB-PUB-171204-53; (spatial pattern) WT + MO2-rpl22l1 ZDB-PUB-171204-53
- lmo2: (malformed) WIK + CRISPR2-lmo2 + CRISPR3-lmo2 + CRISPR4-lmo2 ZDB-PUB-220514-8; (malformed) WIK + CRISPR3-lmo2 ZDB-PUB-220514-8
- usp44: (decreased length) AB + MO1-usp44 ZDB-PUB-100105-30
- gno: (structure) gno<m622/m622> (AB) ZDB-PUB-970210-10; (cell structure) gno<m622/m622> (AB) ZDB-PUB-970210-10; (poorly differentiated) gno<m622/m622> (AB) ZDB-PUB-970210-10; 2 more
- igf2a: (undulate) AB/TU + MO1-igf2a + MO2-igf2a + MO4-tp53 ZDB-PUB-090518-24; (undulate) AB/TU + MO1-igf2a ZDB-PUB-090518-24; (undulate) AB/TU + MO2-igf2a + MO4-tp53 ZDB-PUB-090518-24
- hoxa13a: (posterior side disorganized) WT + MO1-hoxa13a ZDB-PUB-090227-5
- bap1: (malformed) AB + MO1-bap1 ZDB-PUB-100105-30
- setdb2: (increased width) WT + MO1-setdb2 ZDB-PUB-140604-3; (decreased length) WT + MO1-setdb2 ZDB-PUB-140604-3; (undulate) WT + MO2-setdb2 ZDB-PUB-110128-11; 4 more
- tax1bp3: (malformed) WT + MO1-tax1bp3 ZDB-PUB-070409-6
- rhoab: (decreased length) WT + MO1-rhoab ZDB-PUB-050718-9; (increased width) WT + MO1-rhoab ZDB-PUB-050718-9; (decreased length) WT + MO2-rhoab ZDB-PUB-050718-9; 3 more
- chg: (structure) chg<m275/m275> (AB) ZDB-PUB-970210-10; (cell spherical) chg<m275/m275> (AB) ZDB-PUB-970210-10; (quality) chg<m275> (AB) ZDB-PUB-060503-2
- cltca: (vacuole broken) cltca<hi2462Tg/hi2462Tg> ZDB-PUB-130322-23
- smyhc1 (slow myosin heavy chain 1): (kinked) smyhc1<stl584/+>; smyhc1<stl582/+> ZDB-PUB-201006-8; (kinked) smyhc1<stl584/+> ZDB-PUB-201006-8; (kinked) smyhc1<stl584/stl584> ZDB-PUB-201006-8
- glrbb: (undulate) glrbb<ta86d/ta86d> ZDB-PUB-060503-2; (degenerate) glrbb<ta86d/ta86d> ZDB-PUB-060503-2; (undulate) glrbb<ta92/ta92> ZDB-PUB-060503-2; 24 more
- dla: (quality) dla<dx2/dx2> ZDB-PUB-060503-2
- bbs4: (increased width) WT + MO1-bbs4 ZDB-PUB-051214-11; (kinked) WT + MO1-bbs4 ZDB-PUB-051214-11; (kinked) WT + MO1-bbs4 ZDB-PUB-060412-8; 7 more
- rplp2b: (bent) AB + MO1-rplp2b ZDB-PUB-061229-22
- bhmt: (increased size) AB + MO1-bhmt ZDB-PUB-111013-4
- ipo8: (spatial pattern) ipo8<idv8/idv8> (TU) ZDB-PUB-210520-9
- kdm6al: (morphology) WT + MO1-kdm6al ZDB-PUB-070920-10; (degenerate) WT + MO2-kdm6al ZDB-PUB-070920-10; (morphology) WT + MO2-kdm6al ZDB-PUB-070920-10; 1 more
- rtn4b: (curved) WT + MO2-rtn4b ZDB-PUB-140513-98; (undulate) t10Tg + MO2-rtn4b ZDB-PUB-140513-98
- fcho2: (undulate) AB + MO1-fcho2 ZDB-PUB-120410-13
- rela: (undulate) C32 + MO2-rela ZDB-PUB-110429-4; (deformed) C32 + MO2-rela ZDB-PUB-110429-4
- mapk1: (increased width) WT + MO1-mapk1 ZDB-PUB-080610-3
- ctnna1: (morphology) WT + MO1-ctnna1 ZDB-PUB-120106-13
- sml: (morphology) sml<tg252/tg252> ZDB-PUB-970210-34; (quality) sml<tt279b/tt279b> ZDB-PUB-060503-2; (morphology) sml<tt279b/tt279b> ZDB-PUB-970210-34; 1 more
- pard6gb: (undulate) WT + MO2-pard6gb + MO4-tp53 ZDB-PUB-110602-26
- usp19: (decreased length) WT + MO1-usp19 ZDB-PUB-100105-30
- brd2a: (morphology) AB + MO3-brd2a ZDB-PUB-170528-4
- pcm1: (increased width) WT + MO2-pcm1 + MO3-pcm1 ZDB-PUB-201121-3
- mcamb: (spatial pattern) TU + MO3-mcamb ZDB-PUB-140210-36; (increased width) TU + MO3-mcamb ZDB-PUB-140210-36
- pou5f3: (malformed) pou5f3<hi349Tg/hi349Tg> ZDB-PUB-060616-57; (decreased length) pou5f3<hi349Tg/hi349Tg> ZDB-PUB-060616-57
- six2a: (aplastic) WT + MO2-six2a ZDB-PUB-080306-31; (aplastic) WT + MO1-six2a ZDB-PUB-080306-31
- ddx61: (morphology) WIK + MO1-ddx61 ZDB-PUB-160805-3
- unm_dtdi3: (undulate) unm_dtdi3<dtdi3> (TU) ZDB-PUB-060503-2
- pcdh18a: (increased width) WT + MO2-pcdh18a + MO3-pcdh18a ZDB-PUB-200604-3; (decreased length) WT + MO2-pcdh18a + MO3-pcdh18a ZDB-PUB-200604-3
- slc39a7: (curved) WT + MO1-slc39a7 ZDB-PUB-120823-9
- prdm1a: (morphology) prdm1a<tp39/tp39> ZDB-PUB-970210-34; (quality) prdm1a<tp39/tp39> ZDB-PUB-060503-2
- ndr2 (nodal-related 2): (poorly differentiated) ndr2<m294/m294> (AB) ZDB-PUB-970210-10; (poorly differentiated) ndr2<m122/m122> (AB) ZDB-PUB-970210-10; (poorly differentiated) ndr2<m101/m101> (AB) ZDB-PUB-970210-10
- map2k4b: (increased width) WT + MO1-map2k4b ZDB-PUB-100625-9
- ttc21b: (kinked) WT + MO1-ttc21b ZDB-PUB-140723-11; (kinked) WT + MO2-ttc21b ZDB-PUB-140723-11; (increased width) WT + MO2-ttc21b ZDB-PUB-140723-11; 1 more
- kif7: (kinked) WT + MO1-kif7 ZDB-PUB-131107-5
- pigp: (cell circular) WT + MO1-pigp ZDB-PUB-150114-1; (increased width) WT + MO1-pigp ZDB-PUB-150114-1
- cygb1: (anatomical surface mislocalised) cygb1<sud20/sud20> (RW) ZDB-PUB-201229-21
- pun: (degenerate) pun<te380/te380> ZDB-PUB-970210-9; (degenerate) pun<tl39/tl39> ZDB-PUB-970210-9; (degenerate) pun<tk22/tk22> ZDB-PUB-970210-9; 2 more
- hspb7: (malformed) WIK + CRISPR1-hspb7 + CRISPR2-hspb7 + CRISPR3-hspb7 ZDB-PUB-220514-8
- exp: (degenerate) exp<tu12/tu12> ZDB-PUB-970210-34; (degenerate) exp<tu12/tu12> ZDB-PUB-060503-2
- aldh1a2: (anterior region apoptotic) aldh1a2<i26/i26> ZDB-PUB-011002-4
- tmem67: (malformed) WT + MO1-tmem67 ZDB-PUB-111130-10; (undulate) WT + MO1-tmem67 ZDB-PUB-080311-9; (increased width) WT + MO1-tmem67 ZDB-PUB-100601-27; 2 more
- hoxa13b: (posterior side disorganized) WT + MO1-hoxa13b ZDB-PUB-090227-5
- atg5: (mitophagy decreased occurrence) zf3335Tg + MO4-atg5 ZDB-PUB-210205-4; (mitochondrion decreased accumulation notochord lysosome) zf3335Tg + MO4-atg5 ZDB-PUB-210205-4; (mitophagy decreased occurrence) zf3336Tg + MO4-atg5 ZDB-PUB-210205-4; 1 more
- bbs1: (kinked) WT + MO1-bbs1 ZDB-PUB-131205-1; (increased width) WT + MO4-bbs1 ZDB-PUB-131205-1; (kinked) WT + MO4-bbs1 ZDB-PUB-131205-1; 12 more
- tbx1: (mislocalised anteriorly) tbx1<tm208/tm208> ZDB-PUB-001017-2; (mislocalised anteriorly) tbx1<tu285/tu285> ZDB-PUB-001017-2
- mcu: (bent) WT + MO1-mcu ZDB-PUB-130903-36
- atp7a: (morphology) atp7a<j246/+>; atp7a<vu69/+> ZDB-PUB-080311-2; (morphology) atp7a<vu69/vu69> ZDB-PUB-080311-2; (morphology) atp7a<j246/j246> ZDB-PUB-080311-2; 1 more
- p3h1: (bone mineralization delayed) p3h1<upv2/upv2> ZDB-PUB-200403-81; (keratinous) p3h1<upv2/upv2> ZDB-PUB-200403-81
- wnt3a: (truncated) AB + MO1-wnt3a ZDB-PUB-050318-19
- coasy: (decreased distribution) AB + MO1-coasy ZDB-PUB-161129-5
- nat8: (deformed) TU + MO2-nat8 ZDB-PUB-140816-15; (deformed) TU + MO1-nat8 ZDB-PUB-140816-15
- cnnm2a: (morphology) TL + MO1-cnnm2a ZDB-PUB-140513-217
- fktn: (vacuole decreased size) WT + MO1-fktn ZDB-PUB-110221-8; (nucleus morphology) WT + MO1-fktn ZDB-PUB-110221-8; (Golgi apparatus morphology) WT + MO1-fktn ZDB-PUB-110221-8; 1 more
- gli1 (GLI family zinc finger 1): (absent) gli1<ts269/ts269> ZDB-PUB-120111-10
- ids (iduronate 2-sulfatase): (increased amount) WT + MO1-ids ZDB-PUB-190223-15
- cd248b: (increased width) AB + MO1-cd248b ZDB-PUB-190828-7; (shortened) AB + MO1-cd248b ZDB-PUB-190828-7
- atp6v1e1b: (vacuole broken) atp6v1e1b<hi577aTg/hi577aTg> ZDB-PUB-130322-23
- smad2: (spatial pattern) WT + MO4-smad2 ZDB-PUB-171204-53; (increased width) WT + MO4-smad2 ZDB-PUB-171204-53
- med10: (broken) WT + MO1-med10 ZDB-PUB-070122-23
- unm_tc265b: (degenerate) unm_tc265b<tc265b> ZDB-PUB-060503-2; (degenerate) unm_tc265b<tc265b/tc265b> ZDB-PUB-970210-9
- dharma: (broken) dharma<m168/m168> (AB) ZDB-PUB-990511-18; (absent) dharma<m168/m168> (AB) ZDB-PUB-990511-18; (absent) dharma<m168/m168> (AB) ZDB-PUB-000309-27; 11 more
- uchl3: (malformed) AB + MO1-uchl3 ZDB-PUB-100105-30
- roc: (damaged) roc<tc239d/tc239d> ZDB-PUB-970210-34
- rab5c: (cell malformed) WT + MO1-rab5c ZDB-PUB-141206-3
- cthrc1a: (increased width) AB + MO1-cthrc1a ZDB-PUB-190512-8
- ctps1a: (curved) AB + MO1-ctps1a ZDB-PUB-180923-1
- fibpb: (undulate) AB + MO1-fibpb ZDB-PUB-090204-7
- mapk3: (deformed) WT + MO1-mapk3 ZDB-PUB-071118-49; (increased width) WT + MO3-mapk3 ZDB-PUB-080610-3
- ptges: (increased width) WT + MO2-ptges ZDB-PUB-060113-2
- smc3: (morphology) AB + MO1-smc3 ZDB-PUB-061108-9; (morphology) AB + MO2-smc3 ZDB-PUB-061108-9
- atp2a1: (damaged) atp2a1<mi289a/mi289a> ZDB-PUB-041008-10; (damaged) atp2a1<ty20/ty20> ZDB-PUB-970210-34; (condensed) atp2a1<ty20/ty20> ZDB-PUB-970210-34; 21 more
- crtap: (keratinous) crtap<upv1/upv1> ZDB-PUB-200403-81; (bone mineralization delayed) crtap<upv1/upv1> ZDB-PUB-200403-81
- ptger4a: (undulate) WT + MO2-ptger4a ZDB-PUB-060113-2; (increased width) WT + MO2-ptger4a ZDB-PUB-060113-2
- zmiz2: (kinked) WT + MO1-zmiz2 ZDB-PUB-150429-15; (kinked) WT + MO1-zmiz2 + MO4-tp53 ZDB-PUB-150429-15; (kinked) WT + CRISPR1-zmiz2 ZDB-PUB-150429-15
- pitx2: (spatial pattern) pitx2<ups6/ups6> ZDB-PUB-180629-6; (decreased distance prechordal plate) pitx2<ups6/ups6> ZDB-PUB-180629-6; (cell cuboid) pitx2<ups6/ups6> ZDB-PUB-180629-6
- sec23a: (Collagen mislocalised) sec23a<uq22bh/uq22bh>; nz101Tg; y7Tg ZDB-PUB-200826-3
- hoxc13a: (increased length) hoxc13a<udc5/udc5> ZDB-PUB-240120-4
- slc10a7 (solute carrier family 10 member 7): (decreased size) WT + MO1-slc10a7 ZDB-PUB-180609-12
- znf219: (curved) WT + MO1-znf219 ZDB-PUB-131121-14; (curved) WT + MO1-znf219 + MO3-tp53 ZDB-PUB-131121-14; (curved) WT + MO2-znf219 ZDB-PUB-131121-14
- mbtps1: (Collagen mislocalised) mbtps1<uq28bh/uq28bh>; nz101Tg; y7Tg ZDB-PUB-200826-3
- faslg: (bent) AB + MO1-faslg ZDB-PUB-140730-3
- ift140: (increased width) WT + MO1-ift140 ZDB-PUB-170721-10; (kinked) WT + MO1-ift140 ZDB-PUB-170721-10
- smad7: (hypoplastic) AB + MO1-smad7 ZDB-PUB-111129-35
- shha: (quality) shha<tq252/tq252> ZDB-PUB-060503-2; (morphology) shha<tq252/tq252> ZDB-PUB-970210-11
- git: (degenerate) git<m342> (AB) ZDB-PUB-060503-2; (cell morphology) git<m342/m342> (AB) ZDB-PUB-970210-10; (decreased length) git<m342/m342> (AB) ZDB-PUB-970210-10
- kmt2d: (increased width) WT + MO5-kmt2d ZDB-PUB-150819-11; (increased width) WT + MO6-kmt2d ZDB-PUB-150819-11
- ucmab: (malformed) KOLN + MO2-ucmab ZDB-PUB-110816-20; (malformed) KOLN + MO1-ucmab ZDB-PUB-110816-20
- xpnpep3: (increased width) WT + MO1-xpnpep3 ZDB-PUB-100302-5; (kinked) WT + MO1-xpnpep3 ZDB-PUB-100302-5
- ptenb: (undulate) WT + MO1-ptenb ZDB-PUB-050930-12
- sno: (cell morphology) sno<m563/m563> (AB) ZDB-PUB-970210-10; (decreased length) sno<m563/m563> (AB) ZDB-PUB-970210-10; (quality) sno<m672> (AB) ZDB-PUB-060503-2; 3 more
- casr: (morphology) WT + MO1-casr ZDB-PUB-130825-2
- slc1a2b: (damaged) slc1a2b<tk57/tk57> ZDB-PUB-970210-34; (degenerate) slc1a2b<tk57/tk57> ZDB-PUB-060503-2
- wnt8a: (structure) AB + MO3-wnt8a + MO4-wnt8a + MO5-wnt8a + MO6-wnt8a ZDB-PUB-051012-21; (increased width) AB + MO3-wnt8a + MO4-wnt8a + MO5-wnt8a + MO6-wnt8a ZDB-PUB-051012-21; (undulate) WT + MO2-wnt8a ZDB-PUB-011116-4
- slc16a2 (solute carrier family 16 member 2): (deformed) biu2Tg + MO1-slc16a2 ZDB-PUB-121205-22; (deformed) biu2Tg + MO2-slc16a2 ZDB-PUB-121205-22
- scube2 (signal peptide, CUB domain, EGF-like 2): (quality) scube2<ty97/ty97> ZDB-PUB-060503-2; (morphology) scube2<ty97/ty97> ZDB-PUB-970210-13; (morphology) scube2<tz310b/tz310b> ZDB-PUB-970210-13; 3 more
- ptena: (undulate) WT + MO2-ptena ZDB-PUB-050930-12; (undulate) WT + MO1-ptena ZDB-PUB-050930-12
- zyg11: (undulate) WT + MO1-zyg11 ZDB-PUB-200802-7
- creb3l2: (collagen trimer mislocalised) creb3l2<m662/m662> (AB) ZDB-PUB-110713-27; (extracellular matrix decreased thickness) creb3l2<m662/m662> (AB) ZDB-PUB-110713-27
- ndr1: (malformed) ndr1<sg7/sg7> ZDB-PUB-130710-114; (decreased amount) ndr1<cz35/cz35> ZDB-PUB-151104-3; (malformed) ndr1<sg32/sg32> ZDB-PUB-130710-114; 6 more
- dchs1b: (anterior-posterior axis decreased length) dchs1b<fh275/fh275> ZDB-PUB-150711-1; (medial-lateral axis increased width) dchs1b<fh275/fh275> ZDB-PUB-150711-1
- ccdc28b: (kinked) WT + MO1-ccdc28b ZDB-PUB-051214-11; (increased width) WT + MO1-ccdc28b ZDB-PUB-051214-11
- diaph2: (increased width) WT + MO2-diaph2 ZDB-PUB-081028-11; (increased width) WT + MO1-diaph2 ZDB-PUB-081028-11
- antxr2a: (increased width) WT + MO4-antxr2a ZDB-PUB-121206-29; (decreased length) WT + MO4-antxr2a ZDB-PUB-121206-29; (increased width) WT + MO3-antxr2a ZDB-PUB-121206-29; 1 more
- mysm1: (malformed) AB + MO1-mysm1 ZDB-PUB-100105-30
- col11a2: (undulate) WT + MO1-col11a2 ZDB-PUB-090731-13
- unm_tg209f: (degenerate) unm_tg209f<tg209f> ZDB-PUB-060503-2; (degenerate) unm_tg209f<tg209f/tg209f> ZDB-PUB-970210-9
- pacsin3: (poorly differentiated) WT + MO1-pacsin3 ZDB-PUB-091215-55; (malformed) WT + MO1-pacsin3 ZDB-PUB-091215-55; (coiled) WT + MO1-pacsin3 ZDB-PUB-091215-55; 4 more
- chsy1: (undulate) WT + MO2-chsy1 + MO4-tp53 ZDB-PUB-101209-20; (degenerate) WT + MO2-chsy1 + MO4-tp53 ZDB-PUB-101209-20; (undulate) WT + MO1-chsy1 ZDB-PUB-101209-20; 1 more
- doc: (cell poorly differentiated) doc<tc233a/tc233a> ZDB-PUB-970210-9; (morphology) doc<tt202/tt202> ZDB-PUB-970210-13; (quality) doc<tt202/tt202> ZDB-PUB-060503-2; 7 more
- ambra1a: (disorganized) WT + MO1-ambra1a ZDB-PUB-130201-15; (undulate) AB + MO1-ambra1a ZDB-PUB-140613-2
- unm_ti205: (degenerate) unm_ti205<ti205/ti205> ZDB-PUB-970210-32; (degenerate) unm_ti205<ti205> ZDB-PUB-060503-2
- myo18ab: (morphology) WT + MO1-myo18ab ZDB-PUB-140828-5
- mapk8a: (posterior region decreased distribution) mapk8a<n2/n2> ZDB-PUB-220331-13
- vps18: (vacuole disorganized) vps18<hi2499aTg/hi2499aTg> ZDB-PUB-130322-23; (vacuole broken) vps18<hi2499aTg/hi2499aTg> ZDB-PUB-130322-23
- lratb.1: (undulate) AB/TL + MO1-lratb.1 ZDB-PUB-061116-13
- lurap1: (increased width) lurap1<sdu20/sdu20> ZDB-PUB-171109-4; (centriole mislocalised) lurap1<sdu20/sdu20> ZDB-PUB-171109-4
- tenm4: (axon morphology) WT + MO1-tenm4 ZDB-PUB-150719-3
- pdlim7: (decreased length) WT + MO1-pdlim7 + MO2-pdlim7 ZDB-PUB-071023-5
- unm_th242b: (quality) unm_th242b<th242b> ZDB-PUB-060503-2
- rpl6: (undulate) AB + MO1-rpl6 ZDB-PUB-061229-22
- rab5b: (curved) WT + MO1-rab5b + MO4-tp53 ZDB-PUB-141206-3; (curved) WT + MO1-rab5b ZDB-PUB-141206-3
- ift74: (broad) WT + MO1-ift74 ZDB-PUB-160804-5; (kinked) WT + MO2-ift74 ZDB-PUB-160804-5; (broad) WT + MO2-ift74 ZDB-PUB-160804-5; 3 more
- slc2a10: (bent) AB + MO2-slc2a10 ZDB-PUB-111129-35; (kinked) AB + MO1-slc2a10 ZDB-PUB-111129-35; (kinked) AB + MO2-slc2a10 ZDB-PUB-111129-35; 2 more
- gdf5: (ossification decreased process quality) gdf5<uu3703/uu3703> (AB) ZDB-PUB-210710-11
- rap1b: (increased width) WT + MO1-rap1b ZDB-PUB-070310-7; (increased width) WT + MO2-rap1b ZDB-PUB-070310-7
- ogt.1: (kinked) WT + MO1-ogt.1 ZDB-PUB-090424-24
- twist1b: (absent) WT + MO1-twist1b ZDB-PUB-111122-21; (absent) WT + MO2-twist1b ZDB-PUB-111122-21
- fmr1: (undulate) WT + MO1-fmr1 + MO2-fmr1 ZDB-PUB-061031-11
- apcdd1l: (increased distribution) WT + MO1-apcdd1l + MO4-tp53 ZDB-PUB-200423-9
- tmem138: (kinked) AB + MO1-tmem138 ZDB-PUB-200522-20
- wnt11f2: (increased width) wnt11f2<tx226/tx226> ZDB-PUB-030408-5; (increased width) TU + MO2-wnt11f2 ZDB-PUB-080616-12; (decreased length) wnt11f2<tx226/tx226> ZDB-PUB-030408-5; 11 more
- col2a1a: (physical object quality) WT + MO2-col2a1a ZDB-PUB-100330-18; (deformed) col2a1a<dmh28/+> ZDB-PUB-170825-12
- unm_tu238: (morphology) unm_tu238<tu238/tu238> ZDB-PUB-970210-34; (quality) unm_tu238<tu238> ZDB-PUB-060503-2
- thrb: (morphology) AB + MO4-thrb ZDB-PUB-160124-1
- nphp1: (kinked) WT + MO2-nphp1 ZDB-PUB-140513-124; (increased width) WT + MO2-nphp1 ZDB-PUB-140513-124; (increased width) WT + MO1-nphp1 ZDB-PUB-140513-124; 1 more
- noto: (aplastic/hypoplastic) noto<n1/n1> (AB) ZDB-PUB-970228-15; (aplastic) WT + MO2-noto ZDB-PUB-101222-49; (absent) noto<n1/n1> (AB) ZDB-PUB-961014-389; 13 more
- ror2: (cell shape) WT + MO3-ror2 ZDB-PUB-140904-5; (cell orientation notochord) WT + MO3-ror2 ZDB-PUB-140904-5
- unm_tp65: (quality) unm_tp65<tp65> ZDB-PUB-060503-2; (edge shape) unm_tp65<tp65/tp65> ZDB-PUB-970210-9
- ift54: (increased width) WT + MO2-traf3ip1 ZDB-PUB-080331-10
- psmd7: (decreased length) AB + MO1-psmd7 ZDB-PUB-100105-30
- rpl35a: (undulate) AB + MO1-rpl35a ZDB-PUB-061229-22
- pja2 (praja ring finger ubiquitin ligase 2): (morphology) WT + MO1-pja2 ZDB-PUB-171003-3
- unm_tn21: (degenerate) unm_tn21<tn21/tn21> ZDB-PUB-970210-9; (degenerate) unm_tn21<tn21> ZDB-PUB-060503-2
- plod3: (decreased length) mgt<m350/m350> (AB) ZDB-PUB-970210-10; (decreased length) mgt<m503/m503> (AB) ZDB-PUB-970210-10; (cell spherical) mgt<m503/m503> (AB) ZDB-PUB-970210-10; 22 more
- copb1: (apoptotic) copb1<tm285/tm285> ZDB-PUB-041008-8; (undifferentiated) copb1<ty230/ty230> ZDB-PUB-970210-13; (undifferentiated) copb1<tk56a/tk56a> ZDB-PUB-970210-13; 24 more
- arl6: (kinked) WT + MO4-arl6 ZDB-PUB-131205-1
- ambra1b: (disorganized) WT + MO1-ambra1b ZDB-PUB-130201-15
- wat: (curved) wat<tm303a> ZDB-PUB-060503-2
- admp: (has extra parts of type notochord cell) WT + MO1-admp ZDB-PUB-011203-1; (increased width) WT + MO2-admp ZDB-PUB-011217-13; (increased size) WT + MO1-admp ZDB-PUB-011203-1
- yod1: (malformed) AB + MO1-yod1 ZDB-PUB-100105-30
- lft1: (mislocalised) lft1<a145/a145> (AB/TL) ZDB-PUB-181118-19; (increased distribution) lft1<a145/a145> (AB/TL) ZDB-PUB-181118-19; (increased amount) lft1<a145/a145> (AB/TL) ZDB-PUB-181118-19
- pappa2: (undulate) WT + MO2-pappa2 + MO4-tp53 ZDB-PUB-140923-23; (undulate) WT + MO3-pappa2 + MO4-tp53 ZDB-PUB-140923-23; (undulate) WT + MO1-pappa2 + MO4-tp53 ZDB-PUB-140923-23
- dld: (undulate) dld<tr233/tr233> ZDB-PUB-071009-16
- zic3: (increased width) AB + MO1-zic3 ZDB-PUB-120202-3
- josd1: (malformed) AB + MO1-josd1 ZDB-PUB-100105-30
- unm_te353: (anterior region degenerate) unm_te353<te353/te353> ZDB-PUB-970210-9; (degenerate) unm_te353<te353> ZDB-PUB-060503-2
- atp13a2: (motor neuron morphology) WT + MO2-atp13a2 + MO3-atp13a2 ZDB-PUB-190418-14
- col15a1a: (basement membrane distributed) WT + MO1-col15a1a ZDB-PUB-080306-3; (vacuole decreased size) WT + MO1-col15a1a ZDB-PUB-080306-3; (basement membrane disorganized) WT + MO1-col15a1a ZDB-PUB-080306-3
- tbx16: (morphology) tbx16<hi2109Tg/hi2109Tg> ZDB-PUB-040708-1; (quality) tbx16<hi2109Tg> ZDB-PUB-060503-2; (posterior-most region increased distribution) WT + MO3-tbx16 ZDB-PUB-200430-5; 3 more
- bcl2l16: (bent) WT + MO1-bcl2l16 + MO4-tp53 ZDB-PUB-130903-36; (bent) WT + MO2-bcl2l16 + MO4-tp53 ZDB-PUB-130903-36; (mislocalised laterally) t10Tg + MO1-bcl2l16 + MO4-tp53 ZDB-PUB-130903-36; 1 more
- ngs: (nucleus decondensed) ngs<la835-2Tg/la835-2Tg> ZDB-PUB-121121-35; (has extra parts of type anatomical space) ngs<la835-2Tg/la835-2Tg> ZDB-PUB-121121-35; (anatomical space mislocalised) ngs<la835-2Tg/la835-2Tg> ZDB-PUB-121121-35; 13 more
- dand5: (increased distribution) dand5<a204/a204> (AB/TL) ZDB-PUB-181118-19; (increased amount) dand5<a204/a204> (AB/TL) ZDB-PUB-181118-19
- unm_tv214a: (degenerate) unm_tv214a<tv214a/tv214a> ZDB-PUB-970210-9; (degenerate) unm_tv214a<tv214a> ZDB-PUB-060503-2
- tmem216: (increased width) WT + MO1-tmem216 ZDB-PUB-100601-27; (kinked) AB + MO1-tmem216 ZDB-PUB-200522-20
- tbxta (T-box transcription factor Ta): (quality) tbxta<m550> (AB) ZDB-PUB-060503-2; (posterior-most region decreased distribution) WT + MO1-tbxta ZDB-PUB-200430-5; (posterior-most region absent) WT + MO1-tbxta ZDB-PUB-200430-5; 22 more
- ptk7a: (apoptotic process increased process quality) ptk7a<udm400/udm400>; udm401Tg ZDB-PUB-241018-17; (has fewer parts of type notochord inner cell) ptk7a<udm400/udm400>; udm401Tg ZDB-PUB-241018-17; (increased width) ptk7a<udm400/udm400>; udm401Tg ZDB-PUB-241018-17; 2 more
- ints6: (increased amount) ints6<p18ahub> (AB/TU) ZDB-PUB-131204-11
- usp5: (decreased length) AB + MO1-usp5 ZDB-PUB-100105-30
- ddx6: (morphology) WIK + MO1-ddx6 ZDB-PUB-160805-3
- prickle1a: (decreased length) WT + MO1-prickle1a ZDB-PUB-030728-18; (increased width) WT + MO1-prickle1a ZDB-PUB-030728-18
- hup: (decreased thickness) hup<m438/m438> (AB) ZDB-PUB-970210-10; (quality) hup<m420> (AB) ZDB-PUB-060503-2; (quality) hup<m568> (AB) ZDB-PUB-060503-2; 3 more
- cavin1b: (damaged) cavin1b<uq7rp/uq7rp> ZDB-PUB-170627-11; (decreased diameter) cavin1b<uq7rp/uq7rp> ZDB-PUB-170627-11; (increased fragility) cavin1b<bns110/bns110> (EKW) ZDB-PUB-170627-10; 3 more
- foxa3: (disorganized) WT + MO1-foxa3 + MO2-foxa3 ZDB-PUB-101222-49
- ap2a1: (shortened) AB + MO1-ap2a1 ZDB-PUB-210905-4
- tfap2a: (apoptotic process increased occurrence) tfap2a<nt30/nt30> ZDB-PUB-190605-5
- net1 (neuroepithelial cell transforming 1): (decreased amount) TU + MO1-net1 ZDB-PUB-170806-6; (spatial pattern) TU + MO1-net1 ZDB-PUB-170806-6
- vps11: (vacuole broken) vps11<wsu1/wsu1> ZDB-PUB-130322-23; (vacuole disorganized) vps11<wsu1/wsu1> ZDB-PUB-130322-23
- unm_ty236b: (quality) unm_ty236b<ty236b> ZDB-PUB-060503-2
- hemgn: (kinked) hemgn<nuz2/+> ZDB-PUB-180814-1; (kinked) hemgn<nuz2/nuz2> ZDB-PUB-180814-1; (kinked) hemgn<nuz4/nuz4> ZDB-PUB-180814-1; 1 more
- adamts9: (increased curvature) adamts9<stl316/stl316> ZDB-PUB-201209-13

Further genes annotated to more specific terms (10):
cmn, vangl1, camk2b1, shox, apela, abcc6a, ric1, col1a2, nampt1, sp7
